Autonomic Neuropathy
Homo sapiens, Harmonizome dataset DisGeNET Gene-Disease Associations

Link: https://www.disgenet.org/browser/0/1/0/C0259749
Set type: disease
Association: gene-disease associations curated from genetic association studies
Measurement: genetic association by data aggregation from genome-wide association and other genetic association studies

Genes (27):
ACE, ALB, APOA1, CSF2, DCLRE1B, DNMT1, DST, ELP1, EPO, FAP, FLVCR1, GAD1, GOLPH3, GPX4, GSTK1, HPGDS, KIF1A, LAMC2, NGF, PRNP, PTH, REN, RETREG1, SLCO6A1, TCF7L2,
TECPR2, TTR
